NFIL3 (nuclear factor, interleukin 3 regulated)
Homo sapiens, ChEA3 tissue library, colon

Content: genes co-expressed with the factor in samples of this tissue

Co-expressed genes (300):
PFKFB3, SOCS3, PIM1, YPEL5, CSRNP1, THBD, TNFAIP3, OTUD1, PPP1R15B, ZFP36, NFKBIA, PNRC1, KDM6B, NAMPT, PPP1R15A, DUSP2, MYLIP, ZFAND5, MCL1, NLRP3, DUSP1, RGS2, ADM, PPTC7, NXF1,
PLK3, GADD45B, BCL6, ZFP36L1, RELT, ATF3, TSC22D3, SLED1, HIVEP2, SRGN, NFKBIZ, ARRDC3, RHOQ, UBC, NAMPTP1, PLEKHG2, CHSY1, CCL3, C11orf96, KLF6, ERN1, BHLHE40, PER1, PICALM, EGR3,
FOSL2, CITED2, PHF1, RAB31, NR4A2, SFMBT2, ITPRIP, KLF9, SH2B3, TLR2, KLF2, JUNB, TP53BP2, RGS1, BCL2A1, C5AR1, BTG1, GAS7, CEBPD, KLF11, KDM2A, ASTL, LCP2, ZNF516, MAP1LC3B,
CXCL2, MAPKAPK2, JARID2, WDR26, RHOB, CXCL8, EGR1, RBPJ, DENND5A, PIM3, RYBP, CXCR4, UGCG, BRD2, PLAUR, GLA, KLF7, EMILIN2, HBEGF, CSGALNACT2, SIAH2, MAP3K8, PRDM1, SH3PXD2B, TAGAP,
SERPINB9, RAPGEF1, WTAP, UBE2R2, NFKB1, PIK3R5, G0S2, SNAI1, CH507-42P11.8, STEAP4, RGCC, SLC25A25, ZC3H12A, ACSL1, HIPK1, IRAK2, ATP6V1B2, FCGR2B, CD93, ULK1, RNF19B, DLG4, SLC15A3, EDEM1, MAP2K1,
ADAMTSL4, RAB8B, IL1B, HECA, IL18R1, NR4A3, FOS, DENND3, IL1R1, C9orf72, CLEC5A, APOLD1, NR4A1, HERPUD1, FOSB, CREB5, BNIP2, YY1AP1, BASP1, NFKB2, PBX2, ZNF331, CD83, DLL1, NFATC2,
PHC2, GPR183, CHST2, AMPD2, ZSWIM6, CBX4, PIGA, HSPA7, MAFB, SAMHD1, DDIT4, SYNGAP1, SLC25A44, KLHL2, CCL3L3, RNF149, CCNI, RELB, GRAMD1A, FLOT1, H3-3B, RP1-229K20.5, CRTC3, IFNAR2, RASSF1,
SLFN11, ATF4, TBC1D9, PLEK, RBMS1, ARHGEF6, TREM1, TTC21A, IRAK3, CDKN1B, CHMP1B, JUND, ADA2, CD300E, IER2, CFAP144P2, IL6, CD69, MAP3K3, TERF2IP, PTGS2, AKAP17A, PHF10, AHR, IFFO2,
PIM2, SFRP2, PLEKHO2, JMJD1C, GAB2, TLR6, GABBR1, RARA, SIK1, GADD45A, EGR2, SH3BP5, C5orf58, FCHSD2, MEDAG, ZNF592, PTPN12, RALGDS, FOXO3, CCDC71L, BCL2L11, SAT1, SRF, SLC25A28, ZCCHC2,
PI4K2A, ITPR1, IFI16, GRK5, IFI30, AKIRIN2, AC138969.4, HLA-DRB4, KDM3A, MEGF9, HLA-DMA, CRY2, HIVEP3, RCBTB2P1, LIPN, TESK1, DSE, MYO9B, IER5, MDGA1, RP11-848G14.5, CD80, JDP2, CREBBP, FBXO11,
GPR132, DNAJC19P5, RP11-638I2.10, ITPKC, MAN2A2, CDH23, RP11-456P18.2, ATP8B2, BMF, CLEC4E, DUSP10, JUN, SLC2A3, SSH2, PREX1, RP11-153M7.1, AIDA, IL18RAP, TNFRSF1B, CBL, MAP3K12, LILRB2, SERTAD2, WAC, CREM,
NRDC, GPR84, NDEL1, JMY, HEXIM1, RP11-12A2.1, CLK1, KBTBD2, MIDN, TIPARP, COL5A3, GPCPD1, RRAGC, ADGRL2, H1-10, AGO4, DUSP5, IL10RA, TAB2, PNPLA8, HSPA1L, PLXNC1, N4BP1, NONOP2, PSTPIP2
